GO term: U4atac snRNA binding
Species: Arabidopsis thaliana
Database: Gene Ontology annotations
Description: Binding to a U4atac small nuclear RNA (U4atac snRNA).
Identifier: GO:0030622
Parent terms: is a snRNA binding
Aspect: molecular function
Evidence codes: IEA electronic annotation

Genes annotated directly (1):
- U6acat (ncRNA): enables, IEA
